Organism: Homo sapiens
Source: Harmonizome dataset TargetScan Predicted Conserved microRNA Targets
Set type: microRNA
Association: target gene-microRNA associations predicted using conserved miRNA seed sequences
Measurement: association by computational motif search

Genes (892):
RAI2, TSC1, UBE3B, MET, MBD2, DSEL, MTMR10, SH3D19, LY75, LCORL, SLAIN1, RAB5A, LGALSL, RTCA, PSAP, FRZB, SLMAP, SLC6A6, MPHOSPH9, SEL1L3, ZIC5, SECISBP2L, ADCY1, ZNF3, SYBU,
RASA1, UBXN2B, NPNT, GAREM1, MDM4, ADAM12, ST18, PAN3, IGSF3, PIP4P2, PRKAA2, UNC13A, CHST1, WNK1, LCOR, HPRT1, USP13, FOSL1, CBFB, PURG, TSHZ1, SERINC3, CYP2U1, LRRK2, SNX2,
TP53INP1, JARID2, IRF1, ZNF800, ACBD5, VPS13D, CALM2, ENPP5, BTG1, TOGARAM1, TMEM250, RUNX3, UBE2D2, PDIK1L, SLC2A4RG, CLIP1, DOCK3, DYNLL2, PMEPA1, SMARCD2, STK33, HSPA8, RBM17, MMGT1, STIM2,
EIF5A2, DDX6, NSD3, SPEN, FOXF2, PTPRG, WNT2B, NUP133, CDV3, USP28, KCNA4, ZNF711, GJA1, LONRF1, CLCN5, TRIM37, SPHK2, SKIDA1, ARHGEF4, PPP2R1B, MIGA1, MYBL1, ULK2, DENND1A, EPHA10,
NALF2, JAKMIP1, SLC39A10, LCLAT1, POU6F1, MAT2B, FBXO9, CENPO, RPRD1A, PPARG, TRIM2, NRBF2, NABP1, PRUNE2, ESCO2, OTUD3, FNBP1, ATG16L1, ACSL1, THOP1, CRACD, ATXN1, HS3ST5, FRMD6, DNAJC16,
KMT2C, PXDN, LDLRAD4, RTN1, BTBD7, ZNF609, TET3, IMPDH1, TMEM63B, RNF216, FSTL5, TMEM170B, CCT6A, CD69, CCDC126, HIVEP2, SPART, ZFYVE9, SNAP25, MDFIC, SBF2, WDR20, BMPR2, SDR42E1, RRAGD,
NCOA1, INSIG1, CCNY, NUDT10, ABCE1, PGM2L1, ITPRIPL2, CASD1, TRPC3, MB21D2, BPTF, EOGT, ABHD3, MID1IP1, ZBTB18, NPAT, BTBD3, FYCO1, CSMD1, DPYSL2, CAMSAP2, ENPP6, ST8SIA5, ABRAXAS2, AGO4,
ACSL4, TGFBR2, RAPGEF4, ZCCHC14, IGF1, PEX5L, ADARB2, PLEKHF2, SMOC2, SPOPL, LRP12, FAM43A, KLHDC8A, FXR1, ANKIB1, FBXO48, CHMP3, ADGRB3, CHMP4B, UBAP2L, FAM107B, MIER1, PHAF1, RNF103-CHMP3, ACVR1,
SOS2, ARHGAP12, ELK3, NME7, BAG5, HBS1L, PAK6, LRP8, VGLL4, TBC1D8, TFCP2L1, ERP44, RELCH, SESTD1, PCYOX1, HOXC8, TOM1L1, NCKAP5, TARDBP, CYLD, THSD7A, PIGA, CDADC1, GDA, MTMR9,
B4GALT5, PIKFYVE, EDA, DENND4C, MTMR6, ARL6IP1, APPL1, CAPRIN2, TRERF1, ZBTB40, NR3C2, KIF13A, ZNF275, RBM25, PRKD3, PTPN14, TENT5B, KLHL3, PRICKLE2, CEP170, CDK2AP2, ACBD3, SLC44A1, TNFRSF1B, HOXA3,
ABCA1, PLAA, SLC25A32, PHF3, ARAP2, PHAX, EREG, STIMATE, NRP2, TOM1L2, ARID4B, WDFY3, RASD1, PCDH15, ROBO2, ARHGAP1, NIPA1, FZD6, CHST11, PPP1R15B, RFX7, ASXL2, SLC12A5, MED12L, SASH1,
KLHL20, ZPLD1, ZEB2, AAK1, CHIC1, SAR1B, PHF14, JADE1, AKAP1, TP63, DCP2, CRISPLD1, FASTK, MSMO1, FIBIN, CCDC6, CAMTA1, IER3IP1, IL6ST, GMFB, MECP2, SMCR8, RNF38, GAP43, RPA2,
PLCL2, ADAMTS18, CPEB3, RNF145, NAP1L3, G3BP2, APCDD1, HABP4, NRP1, SNX5, QKI, CHRM2, WNT1, HECA, BMP3, CCDC88A, SNIP1, NPTN, ZDHHC23, PSD, ARFIP1, MAFB, NPEPL1, KIAA1210, SPOCK1,
SULF1, LYSMD3, CEP55, DYNC1LI2, PIK3C2A, CLTC, PHACTR2, FAM234A, TSPAN18, PTPN4, POU4F1, NOCT, SLC24A3, TSC22D1, SMOC1, RAB34, WDR47, MACIR, NAA50, CSF1, UBFD1, DLL1, MEX3D, WNT10A, ZFPM2,
LRIG1, TAFA1, ITPR1, IKZF4, SOX4, EGR3, NHLH2, NBEA, VPS37A, MFSD6, LRRTM2, BHLHE41, ACVR1C, ALG13, PDGFRA, NHSL1, USP48, RACGAP1, MBNL1, SHC3, EBF3, FAXC, NCKIPSD, PRKAA1, GPATCH8,
POU3F2, CEBPE, CHD5, MBD4, BTF3L4, HOMER1, INHBB, SGTB, UCP3, RAP2C, BRWD1, LRP4, TBXAS1, DIP2A, SAMTOR, CALB1, EGLN3, FAM222A, NOL4, ERBIN, GPT2, MTCL1, LRP2, BLCAP, CNOT7,
SLC35D1, PPP6R2, GRB10, SLC13A2, FBXO28, EPC2, SKP1, PRR15, MAP3K20, LNPEP, LDLR, PTGES3, ZNF217, CEP120, RMND5A, LDAF1, NAA30, PIK3IP1, TAF4B, MYT1, CDS1, NPTX1, ESR1, HBP1, CYB5R4,
CXCL12, CIT, FAM78A, LRP1B, AKAP7, PHF20, BCL2L11, FERMT2, NEXMIF, UBE2D1, ING1, SLC25A44, HOXD1, ZFYVE26, SOCS6, RNF2, GMNC, ENPP4, CHRNB2, CCDC71L, NEURL1B, WASL, UXS1, ST8SIA3, ADAMTS19,
SYT6, PLPBP, PCGF5, HOXB3, USP47, FZD3, E2F7, ARX, TENT2, NEDD4L, NRSN1, STC1, PCNX1, ZFP91, TSPOAP1, TNF, SNAPIN, DEDD, CPEB1, TES, S1PR1, RBM20, PELI1, RASGEF1A, CLCN6,
DEPDC1, ARHGEF26, FBXW11, NEUROG1, KLF11, NDEL1, KIAA0319L, CNIH1, RNF180, SMAD5, HES1, ATP6V1B2, BAZ1A, KATNBL1, SPATA2, BIRC6, CMPK1, TMEM50B, SRSF7, VCPIP1, TMOD1, TGFA, PTPRD, TBC1D12, OSBPL6,
YTHDF2, TFDP2, NCOA3, TMEM9B, TANC1, QSER1, GCC2, DLC1, DCAF8, SETD7, NEK9, RBM33, VAV2, CD2AP, CSNK1G1, PPFIA2, PRKACB, TTYH3, CCSER2, VCF1, IGFBP5, STXBP5L, KDM2A, MAP3K12, PI4KA,
ZBTB7B, TOB2, TMEM167B, BMPR1B, MAPRE3, MAPK10, EIF4E3, E2F2, MAP3K9, TIMP2, SIK1, TESK2, KIAA1191, MAP4, ERBB3, PRR14L, NEUROD1, ERC1, ATP13A3, EFR3A, NIPA2, COL6A3, COX7A2L, ATP1A2, ZNF148,
FBXO10, RPS6KA2, TACC1, KLF13, USP8, AKIRIN2, MAPK1, LMTK2, PHF12, TMCC1, ITPKB, MIGA2, AR, ZEB1, GOLT1B, SPRED1, PDE5A, ATG14, MED15, STAT3, HECW2, SLC10A3, BAHD1, TNRC6B, KIT,
MYB, AGFG1, SFMBT1, MARK3, TGFBR1, MAML3, GPBP1, RAB1A, PITPNM2, HECTD1, TXNIP, TBPL1, PTGFRN, HEG1, BBX, CDKN1A, TNRC6A, DLG5, PTEN, MAST2, MYO1D, KIAA1217, DNAJC3, CLOCK, ZFC3H1,
MLLT10, PAX6, PNRC1, PDK1, RALGPS1, CAV2, RO60, SLC25A12, VGLL3, ARHGAP24, PCYT1B, PRNP, REEP1, EPS15, MLLT6, AFF3, HLF, RASSF3, PPP1R9A, STX12, PTPRM, USP33, ADGRF5, TBL1XR1, SPIRE1,
ARFGEF1, TAF4, BHLHE40, SYNM, ZDHHC7, LDLRAD3, EMX2, GPR158, ERBB4, CREB5, NAV2, PPP6R1, DCBLD2, RBSN, N4BP1, GRIK2, MPPED2, LYSMD2, GPCPD1, SZRD1, EFNB2, USP6, RND2, SCARA3, MEOX2,
PDE7B, SYT10, FNDC4, SMIM13, CNOT6, DGKE, AGO1, ANKRD12, EPHB4, PXYLP1, PTP4A1, PANK3, ITGA11, TSPAN3, ARL4A, MAP7, SOX21, ANKRD13C, ZCCHC24, KMT5B, EXOC5, KBTBD8, ROCK2, PRKAB1, PLLP,
TRIM3, HOXA5, NDRG2, TSPYL2, EDN1, NHS, DENND10, SIPA1L2, WDR1, OTX2, KCNH8, SOCS5, GGA1, SLC24A2, ENDOD1, FAM13A, GGA2, MAPRE1, CNOT2, PFKFB3, SOX5, PIP4P1, DCUN1D4, RTKN, LRCH1,
RIMBP2, WDR7, RALGAPA2, SRSF2, JMY, PTPRJ, FUT9, ITPK1, ZFAND5, MTMR12, STARD13, ZNF652, ATP11A, LMLN, ENAH, TGOLN2, HOOK3, STX6, CUL3, INO80, ATG2B, MYO10, SIX4, LIMD2, ITGA4,
KLF3, CCND3, SPTY2D1, MAP3K14, OCRL, FMR1, CTIF, RXFP2, CPEB4, JCAD, ZNF282, RALBP1, STX7, AGPAT3, ADCY2, MYT1L, GATAD2B, DLG2, DIP2C, RASAL1, GABRB2, VSIG10, LRCH2, DICER1, SLF2,
PIANP, MAGI1, PRR5L, ATG4D, MIB1, COG5, CPEB2, RAB5B, RIMKLA, SUV39H1, SLC9A2, LIN28A, STK4, SUB1, ZC3H12C, CDK19, MAF, DNM2, FOXP1, TNRC6C, ZBTB4, UBN2, ARRDC3, CNR1, EPB41L1,
ANKRD52, BRWD3, USP32, SNX27, CREB1, SNPH, ARHGEF12, ZDHHC2, SAMD8, FAM53B, LPGAT1, PXMP4, SP1, TGFB2, DNAL1, LARP4B, MDGA2, SYNCRIP, NFIA, VPS37B, ATP2B3, MXD1, USP46, SMAD4, SCML4,
RAB14, ZNF704, EPHA7, MAP4K4, SHANK2, SLC2A1, CHST15, KCNK10, RAB9B, ZNF784, PDE4D, MOB3B, TMEM151B, SCML2, ATP2B2, RUNX1T1, KLHL15, HCFC2, MAML1, RLIM, UHMK1, PAFAH1B1, ZNRF3, RBFOX2, GRK3,
BACH2, ATXN7L1, NRARP, VANGL1, COL19A1, SBNO1, KLHL28, ZMAT3, RNPEPL1, S1PR2, RNF41, MAP1B, DELE1, SH3PXD2A, RFT1, CC2D1B, MAFG, CNOT6L, TCF4, FAM20B, MBNL3, SCRT1, ZNF518A, BCAT1, NUS1,
PTGR3, KDM7A, KCNJ10, UBE2W, ZBTB44, ARID5B, XPO4, FAT3, NFIB, MLEC, TANC2, ANKRD28, KCNN3, ITGB8, TRPS1, MIER3, ETNK1, KMT2A, CANX, LRP6, MTF1, TPP1, RASSF2, WNK3, VAPA,
ELL, CDC73, TNPO1, SYT2, TAOK1, PPARGC1B, TEX261, FMNL3, NACC2, SERBP1, XIAP, ATRN, TENM1, ARHGAP35, PPARGC1A, ARK2C, IGF2BP1

Gene set: hsa-miR-4295
Link: http://www.targetscan.org/cgi-bin/targetscan/vert_70/targetscan.cgi?mirg=hsa-miR-4295
